GO term: pronephric nephron development
Species: Macaca mulatta
Database: Gene Ontology annotations
Description: The process whose specific outcome is the progression of the pronephric nephron over time, from its formation to the mature structure. A pronephric nephron is the functional unit of the pronephros.
Identifier: GO:0039019
Parent terms: is a nephron development; part of pronephros development
Child terms with annotated genes: pronephric nephron tubule development (1)
Aspect: biological process
Evidence codes: IEA electronic annotation

Genes annotated directly (1):
- SEC61A1 (SEC61 translocon subunit alpha 1): involved in, IEA

Further genes annotated to more specific terms (1):
HNF1B
